Gene set: IL6/JAK/STAT3 Signaling in Cholesteatoma
Species: Homo sapiens
Database: Enrichr library Elsevier Pathway Collection
Set type: genes taking part in a curated pathway
Resource: http://www.transgene.ru/disease-pathways/

Genes (11):
- BCL2L1 (BCL2 like 1)
- CCND1 (cyclin D1)
- IL6 (interleukin 6)
- IL6R (interleukin 6 receptor)
- IL6ST (interleukin 6 cytokine family signal transducer)
- JAK1 (Janus kinase 1)
- JAK2 (Janus kinase 2)
- MYC (MYC proto-oncogene, bHLH transcription factor)
- STAT3 (signal transducer and activator of transcription 3)
- TYK2 (tyrosine kinase 2)
- VEGFA (vascular endothelial growth factor A)
